# posterior midgut development

Organism: Drosophila melanogaster
Source: Gene Ontology annotations
Aspect: biological process
Evidence codes: IMP mutant phenotype

The process whose specific outcome is the progression of the posterior midgut over time, from its formation to the mature structure.

Genes annotated directly (1):
- sisA (sisterless A): involved in, IMP PMID:10790394

Identifier: GO:0007497
Parent terms: is a animal gross anatomical part developmental process; part of midgut development
